# LINC02617

Organism: Homo sapiens
Source: Enrichr library lncHUB lncRNA Co-Expression
Set type: genes whose expression correlates most with the named gene across public RNA-seq samples
Resource: https://amp.pharm.mssm.edu/lnchub/

Genes (100):
ABHD12B ANXA8 ANXA8L1 ARID3B BDKRB1 C13orf42 C19orf85 C1R CALB2 CCDC77 CCL7 CD300LD CDX4 CRIPTO DCAF4 DDX47 DND1 DNMT3B DNMT3L DPPA2 DPPA3 DPPA4 EFEMP1 FOXH1 FRAT2
GBX2 GDF3 GFPT2 HAS1 HES3 HESX1 HHLA1 HOXB1 HSD3B1 IGF2BP1 ITLN1 ITLN2 JARID2 KLF17 KLRG2 KTI12 L1TD1 LIM2 LIN28A LIN28B MAD2L2 MAGOHB METTL25 MIIP MMP24
MRPL51 MRS2 NANOG NANOGP8 NASP NLRP2 NMU NODAL NOP2 ORC1 PHC1 POU5F1 POU5F1B PRDM14 PROCR RAB40A RAET1G SALL4 SEPHS1 SERPINB9 SLC39A8 SLC7A3 SLC7A4 SPSB2 SULT1A3
SULT1A4 TEAD4 TENT5B TERF1 TET1 TLE7 TNFRSF8 TPI1 TRIM60 TRIM71 TRIML2 UPK3B UQCRHL USP44 UTF1 VENTX VRTN WDHD1 ZFP42 ZFP57 ZIC3 ZNF296 ZNF723 ZSCAN10 ZYG11A
